Organism: Homo sapiens
Source: Harmonizome dataset GO Biological Process Annotations 2023
Set type: biological process
Association: gene-biological process associations from curated gene annotations
Measurement: association by literature curation

Genes (19):
- ADAMTS5 (ADAM metallopeptidase with thrombospondin type 1 motif 5)
- BMP4 (bone morphogenetic protein 4)
- GJA5 (gap junction protein alpha 5)
- HEY1 (hes related family bHLH transcription factor with YRPW motif 1)
- HEY2 (hes related family bHLH transcription factor with YRPW motif 2)
- HEYL (hes related family bHLH transcription factor with YRPW motif like)
- JAG1 (jagged canonical Notch ligand 1)
- NFATC1 (nuclear factor of activated T cells 1)
- NOS3 (nitric oxide synthase 3)
- NOTCH1 (notch receptor 1)
- NOTCH2 (notch receptor 2)
- ROBO1 (roundabout guidance receptor 1)
- ROBO2 (roundabout guidance receptor 2)
- SLIT2 (slit guidance ligand 2)
- SMAD2 (SMAD family member 2)
- SMAD6 (SMAD family member 6)
- STRA6 (signaling receptor and transporter of retinol STRA6)
- TBX20 (T-box transcription factor 20)
- TGFB2 (transforming growth factor beta 2)

Gene set: pulmonary valve morphogenesis
The process in which the structure of the pulmonary valve is generated and organized. (Gene Ontology, GO_0003184)
Link: http://amigo.geneontology.org/amigo/term/GO_0003184
